Organism: Homo sapiens
Source: Enrichr library Rare Diseases AutoRIF ARCHS4 Predictions
Set type: genes associated with a disease
Resource: https://amp.pharm.mssm.edu/geneshot/

Genes (200):
CFAP45, DRC3, TEKT1, EPHX1, UGT2B7, PSG4, MARCHF10, ADAM12, CFAP99, PSG8, CXCL17, ANKRD66, HRG, CCDC17, LRRC46, GP6, CFAP70, CIMIP1, ACSM2A, CROCC2, DDX11L9, CSH1, PLEKHS1, TMPRSS6, PSG3,
CYP2A6, CYP2C18, FAM81B, LIPC, PSG1, CCDC190, ADH1C, DRC7, TRIM40, SAXO2, GPR78, OTC, ACSM2B, DAPP1, PLGLB2, PF4V1, CXCR2P1, MAP3K7CL, GSTA6P, DNAH12, UBXN10, CYP2F1, PSG9, PRR29, PPBPP2,
PAPPA, CFAP73, SLC22A1, CAPSL, GLYATL1, MUC15, CLMN, SPTLC3, TMT1A, SH3TC2, CCDC33, SLC44A4, KIF28P, ANGPTL3, LDLRAD1, SLCO1B1, WHAMMP2, ACSM5, CR392000.1, SLC27A2, LRRC71, NCBP2L, TMEM190, F13B, BEND2,
CLXN, FAXDC2, CYP3A4, TRPV6, EFHC2, CFAP65, PSG11, LY6G6F, UGT2B4, ABO, APOC4-APOC2, ADH6, PROS1, RP11-569D9.5, CFAP43, CYP2B7P, ABCC6, CYP4F2, PSG7, DNAH10, HOATZ, RSPH1, DCDC2B, SLC28A1, DNAI2,
CES1, HABP2, RPS12P2, ROPN1L, ENTPD5, NWD1, TUBA4B, PLA2G12B, AKR1C4, CPB2, ERVW-1, FAM216B, TREML1, ADI1, ZFAT, CFAP52, TPPP3, NAT8B, ARMC3, TMEM231, PAGE4, APOBEC4, GAS2L2, HAO1, CYP2C9,
FMO5, TOGARAM2, BHMT2, CABP5, PLG, VWA3B, CSH2, CCDC180, EHHADH, BBOF1, DNAAF1, TSPAN1, APOC3, GSTA1, HSD3B1, FAM187A, SLC2A2, KISS1, KNG1, DNAH9, CYP2A7, SVEP1, ACRBP, DNAH3, TEX13C,
AKAP19, BAAT, CFAP57, MFAP3L, VNN1, RGS18, FOXJ1, C11orf16, ODAD1, PSG6, GH2, MYORG, CNGA4, SPATA18, TEKT4, CYP8B1, RP11-578F21.9, ALDH3B1, UGT1A4, DNAI1, ENKUR, ABCG8, FHAD1, CD164L2, MS4A8,
HSD17B13, SMIM5, SERPINA4, CIBAR2, PCSK6, GBP7, CSHL1, EFHC1, ZMYND10, GSTA2, SNTN, RP11-467J12.4, UGT2B15, CFAP161, RP11-1180F24.1, HGD, DDX11L10, C11orf97, C1orf87, WDR38, CDHR3, PAH, SEC16B, DNAH2, PAPPA2

Gene list: 17-beta hydroxysteroid dehydrogenase 3 deficiency
